Organism: Rattus norvegicus
Source: miEAA, KEGG mature

microRNAs (16):
- rno-miR-29a-3p
- rno-miR-21-5p
- rno-miR-384-5p
- rno-miR-141-3p
- rno-miR-133a-5p
- rno-miR-199a-5p
- rno-miR-350
- rno-miR-290
- rno-miR-19b-3p
- rno-miR-9a-5p
- rno-miR-24-3p
- rno-miR-146a-5p
- rno-miR-338-3p
- rno-miR-30c-1-3p
- rno-miR-499-5p
- rno-let-7a-5p

microRNA set: T cell receptor signaling pathway
